GO0001935 endothelial cell proliferation
Rattus norvegicus, miEAA, miRWalk GO mature

microRNAs (3):
- rno-miR-125a-5p
- rno-miR-455-5p
- rno-miR-125a-3p
